9 iModulon
Methylotuvimicrobium buryatense 5GB1, iModulonDB, dataset modulome

Category: Uncharacterized
Method: independent component analysis of an RNA expression compendium
Expression variance explained: 0.93%

Member genes:
- EQU24_RS01215: IS66 family transposase [Replication, recombination and repair]
- EQU24_RS06210: hypothetical protein [Replication, recombination and repair]
- moeB (EQU24_RS08645): molybdopterin-synthase adenylyltransferase MoeB [Coenzyme transport and metabolism]
- groS (EQU24_RS08650): co-chaperone GroES [Post-translational modification, protein turnover, and chaperones]
- groL (EQU24_RS08655): chaperonin GroEL [Post-translational modification, protein turnover, and chaperones]
- EQU24_RS08660: transcriptional regulator [Transcription]
- dapB (EQU24_RS11535): 4-hydroxy-tetrahydrodipicolinate reductase [Amino acid transport and metabolism]
- dnaJ (EQU24_RS11540): molecular chaperone DnaJ [Post-translational modification, protein turnover, and chaperones]
- dnaK (EQU24_RS11545): molecular chaperone DnaK [Post-translational modification, protein turnover, and chaperones]
- grpE (EQU24_RS11550): nucleotide exchange factor GrpE [Post-translational modification, protein turnover, and chaperones]
- hrcA (EQU24_RS11555): heat-inducible transcriptional repressor HrcA [Transcription]
- EQU24_RS12235: Hsp20/alpha crystallin family protein [Post-translational modification, protein turnover, and chaperones]
- clpB (EQU24_RS15660): ATP-dependent chaperone ClpB [Post-translational modification, protein turnover, and chaperones]
- groL (EQU24_RS17820): chaperonin GroEL [Post-translational modification, protein turnover, and chaperones]
- groS (EQU24_RS17825): co-chaperone GroES [Post-translational modification, protein turnover, and chaperones]
- htpG (EQU24_RS17880): molecular chaperone HtpG [Post-translational modification, protein turnover, and chaperones]
